Transcription factor: Rel (Relish)
Species: Drosophila melanogaster
Database: TFLink, small- and large-scale evidence

Targets (12):
AttA, AttD, CecA1, CecA2, CecC, Def, DptA, DptB, Drs, Mtk, ntc, PGRP-SD
